Organism: Mus musculus
Source: Mouse Genome Informatics, Mammalian Phenotype annotations of single-gene genotypes

Genes whose perturbation gives this phenotype (4):
- Hhat (hedgehog acyltransferase): Hhat<Tg(TFAP2A-cre)1Will>/Hhat<Tg(TFAP2A-cre)1Will> PMID:23055936
- Ncstn (nicastrin): Ncstn<tm1Rroz>/Ncstn<tm1Rroz> PMID:16626651
- Pax2 (paired box 2): Pax2<M1Bpb>/Pax2<M1Bpb> PMID:20221250
- Sox10 (SRY (sex determining region Y)-box 10): Sox10<tm1Weg>/Sox10<tm1Weg> PMID:11156606

Further genes annotated to more specific terms (29):
Cited2, Edn3, Efnb2, Ets1, Fgfr1, Fscn1, Gbx2, Gli3, Kdr, Kifbp, Kit, Kitl, Ltbp1, Med23, Mrtfb, Nedd4, Nf1, pal, Pax9, Pdgfra, Phox2b, Ptk7, Ret, Rps7, Rtel1,
Six1, Tcof1, Zeb2, Zic2

Phenotype: abnormal neural crest morphology
any structural anomaly of the specialized region of ectoderm found between the neural ectoderm (neural plate) and non-neural ectoderm and composed of highly migratory pluripotent cells that delaminate in early embryonic development from the dorsal neural tube and give rise to an astounding variety of differentiated cell types
Identifier: MP:0009846
Parent terms: is a abnormal neural tube morphology
Child terms with annotated genes: abnormal neural crest cell morphology (31)
